GO term: aspartate carbamoyltransferase activity
Species: Arabidopsis thaliana
Database: Gene Ontology annotations
Description: Catalysis of the reaction: L-aspartate + carbamoyl phosphate = N-carbamoyl-L-aspartate + H+ + phosphate.
Identifier: GO:0004070
Parent terms: is a carboxyl- or carbamoyltransferase activity
Aspect: molecular function
Evidence codes: IEA electronic annotation; ISS sequence or structural similarity

Genes annotated directly (1):
- PYRB (PYRIMIDINE B): enables, IEA; ISS
